Organism: Homo sapiens
Source: TISSUES (Jensen lab), knowledge channel; confidence from 1 to 5
Aspect: BrendaTissueOBO

Genes annotated directly: confidence 4, UniProtKB-RC (179):
ABCC5, ABHD12, ABHD14B, ACOT1, ACTG1, ACTL6A, ADI1, ALDH1A3, ALYREF, ANKH, API5, ARFGEF1, ATG4B, BAX, BCAR1, BCAS2, BCL2L11, CALCR, CDC73, CDKN2AIP, CHMP4B, CNOT9, CXXC5, DAZAP1, DBN1,
DCAF4, DCPS, DDX47, DEK, DFFA, DHX38, DIAPH1, DIDO1, DSN1, DYNLRB2, EEF1A1, EEF1E1, EIF2A, EIF3J, EIF5A2, EML4, ENOX2, EPB41L2, ERF, ERH, EWSR1, EXOSC7, FAABTP, FAH, FKBP4,
FOLR1, FSCN1, FUBP3, G3BP1, G3BP2, GNB1, GPR68, GTF2E1, H0YNI0_HUMAN, H1-2, H1-5, H2AJ, HMOX2, HNRNPA0, HNRNPA1, HNRNPA2B1, HNRNPA3, HNRNPAB, HNRNPD, HNRNPDL, HNRNPH2, HNRNPH3, HNRNPR, HNRNPU, HNRNPUL2,
HSPA8, KCNK15, KHDRBS1, KIF24, KLHDC2, KLK7, KREMEN2, KRT1, KRT13, KRT7, LMNA, LMNB1, LPAR2, LRRFIP1, LUZP1, LYPD1, MAGOHB, MAP1A, MDM2, MSX2, MTERF3, MTREX, MYO1D, NANS, NELFCD,
NIF3L1, NUDT21, NUP153, NUP210, NUP43, NXT2, OCIAD1, PA2G4, PABPC1, PARD3, PARP1, PARP14, PCID2, PEX14, PHGDH, PLCB4, PLEC, POLD4, POLDIP3, POLR1C, POLR1D, PPCS, PQBP1, PRPF19, PRPF8,
PSMB3, RAET1E, RALY, RBM25, RBM3, RNF19A, RPL28, RTN4, SBDS, SCCPDH, SF3A2, SFPQ, SLC34A2, SLCO4A1, SLTM, SMAD1, SMAD5, SMCHD1, SNAP23, SNRPB, SNRPF, SNW1, SNX5, SPIN1, SRP9,
SRRM1, SSH3, STIM2, TAF15, TAF4B, TGIF2, TGM2, THAP4, THNSL2, THRAP3, TMEM143, TMEM259, TMPRSS3, TNRC6A, TNS1, TOP1, TOP2A, TOR1AIP1, TPM4, TRA2B, TRIM28, TSHZ2, VAT1, WDR4, WDR41,
WTAP, YBX1, YTHDF2, ZC3HAV1

Term: ovary cancer cell
A malignant tumor cell of the ovary.
Identifier: BTO:0001023
